MP_ABNORMAL_STERNEBRA_NUMBER
Mus musculus, MSigDB 2026.2.Mm, Mammalian Phenotype Ontology

deviation from the average number of the segments of the primordial sternum of the embryo; these segments fuse to form the body of the adult vertebrate sternum

Exact source: MP:0012282

Members (13):
Kmt2a, Rpl38, Zbtb16, Hoxc4, Hoxc8, Cbx2, Hoxb7, Hoxa5, Hoxb8, Ssbp3, Tshz1, Kat2a, Hoxa10
